Organism: Mus musculus
Source: Alliance of Genome Resources curated wild-type expression
Aspect: anatomical structure

Genes expressed here (15):
- Axin2 (axin 2): (TS22, knock-in reporter) PMID:24161848
- Col2a1 (collagen, type II, alpha 1): (TS22, RNA in situ) PMID:10473125; (TS22, RNA in situ) PMID:17644814
- Cytl1 (cytokine-like 1): (TS22, RNA in situ) PMID:17644814
- Dvl2 (dishevelled segment polarity protein 2): (TS22, immunohistochemistry) PMID:24161848
- Enpp2 (ectonucleotide pyrophosphatase/phosphodiesterase 2): (TS22, RNA in situ) PMID:10473125
- Fgfr1 (fibroblast growth factor receptor 1): (TS22, RNA in situ) PMID:1667382
- Fgfr2 (fibroblast growth factor receptor 2): (TS22, RNA in situ) PMID:1667382
- Ihh (Indian hedgehog): (TS22, RNA in situ) PMID:10072783
- Myb (Myb proto-oncogene, transcription factor): (TS22, immunohistochemistry) PMID:25845979
- Ofcc1 (orofacial cleft 1 candidate 1): (TS22, RNA in situ) PMID:19766735
- Pcna (proliferating cell nuclear antigen): (TS22, immunohistochemistry) PMID:25845979
- Prickle1 (prickle planar cell polarity protein 1): (TS22, immunohistochemistry) PMID:24161848
- Six1 (sine oculis-related homeobox 1): (TS22, RNA in situ) PMID:15183306
- Wnt5a (WNT family member 5A): (TS22, RNA in situ) PMID:24161848
- Wnt5b (WNT family member 5B): (TS22, RNA in situ) PMID:24161848

Structure: metacarpus cartilage condensation
Identifier: EMAPA:32849
Parent terms: is a forelimb digit cartilage condensation; part of forelimb digit
